Organism: Macaca mulatta
Source: Gene Ontology annotations
Aspect: molecular function
Evidence codes: IBA biological aspect of ancestor; IEA electronic annotation

Genes annotated directly (3):
- PANK3 (pantothenate kinase 3): enables, IEA
- GGCX (gamma-glutamyl carboxylase): enables, IBA
- PYGL (glycogen phosphorylase L): enables, IEA

Further genes annotated to more specific terms (110):
- AADAT (aminoadipate aminotransferase)
- ABAT (4-aminobutyrate aminotransferase)
- ABCA4 (ATP binding cassette subfamily A member 4)
- ACCS (1-aminocyclopropane-1-carboxylate synthase homolog (inactive))
- ACCSL (1-aminocyclopropane-1-carboxylate synthase homolog (inactive) like)
- ADH4 (alcohol dehydrogenase 4 (class II), pi polypeptide)
- AFM (afamin)
- AGXT (alanine--glyoxylate aminotransferase)
- AGXT2 (alanine--glyoxylate aminotransferase 2)
- ALAS1 (5'-aminolevulinate synthase 1)
- ALAS2 (5'-aminolevulinate synthase 2)
- ALB (albumin)
- CBLIF (cobalamin binding intrinsic factor)
- CD320 (CD320 molecule)
- CSAD (cysteine sulfinic acid decarboxylase)
- CTH (cystathionine gamma-lyase)
- CYP27C1 (cytochrome P450 family 27 subfamily C member 1)
- CYP2R1 (cytochrome P450 family 2 subfamily R member 1)
- CYP2W1 (cytochrome P450 family 2 subfamily W member 1)
- DDC (dopa decarboxylase)
- DHTKD1 (dehydrogenase E1 and transketolase domain containing 1)
- EGLN1 (egl-9 family hypoxia inducible factor 1)
- EGLN2 (egl-9 family hypoxia inducible factor 2)
- EGLN3 (egl-9 family hypoxia inducible factor 3)
- ERLIN2 (ER lipid raft associated 2)
- ETNPPL (ethanolamine-phosphate phospho-lyase)
- EXT2 (exostosin glycosyltransferase 2)
- FASN (fatty acid synthase)
- FOLR1 (folate receptor alpha)
- FOLR2 (folate receptor beta)
- FTCD (formimidoyltransferase cyclodeaminase)
- FTCDNL1 (formiminotransferase cyclodeaminase N-terminal like)
- GAD1 (glutamate decarboxylase 1)
- GAD2 (glutamate decarboxylase 2)
- GADL1 (glutamate decarboxylase like 1)
- GC
- GCAT (glycine C-acetyltransferase)
- GOT1 (glutamic-oxaloacetic transaminase 1)
- GOT1L1 (glutamic-oxaloacetic transaminase 1 like 1)
- GOT2 (glutamic-oxaloacetic transaminase 2)
- GPT (glutamic--pyruvic transaminase)
- GPT2 (glutamic--pyruvic transaminase 2)
- HACL1 (2-hydroxyacyl-CoA lyase 1)
- HACL2 (2-hydroxyacyl-CoA lyase 2)
- HDC (histidine decarboxylase)
- HLCS (holocarboxylase synthetase)
- KYAT1 (kynurenine aminotransferase 1)
- KYAT3 (kynurenine aminotransferase 3)
- KYNU (kynureninase)
- LOC717142
- MMAB (metabolism of cobalamin associated B)
- MMUT (methylmalonyl-CoA mutase)
- MOCOS (molybdenum cofactor sulfurase)
- MTARC1 (mitochondrial amidoxime reducing component 1)
- MTARC2 (mitochondrial amidoxime reducing component 2)
- MTHFS (methenyltetrahydrofolate synthetase)
- MTR (5-methyltetrahydrofolate-homocysteine methyltransferase)
- NFS1 (NFS1 cysteine desulfurase)
- OAT (ornithine aminotransferase)
- OGDH (oxoglutarate dehydrogenase)
- OGDHL (oxoglutarate dehydrogenase L)
- OGFOD1 (2-oxoglutarate and iron dependent oxygenase domain containing 1)
- OGFOD2 (2-oxoglutarate and iron dependent oxygenase domain containing 2)
- OGFOD3 (2-oxoglutarate and iron dependent oxygenase domain containing 3)
- OPN3 (opsin 3)
- OPN4 (opsin 4)
- OPN5 (opsin 5)
- P3H1 (prolyl 3-hydroxylase 1)
- P3H2 (prolyl 3-hydroxylase 2)
- P3H3 (prolyl 3-hydroxylase 3)
- P4HA1 (prolyl 4-hydroxylase subunit alpha 1)
- P4HA2 (prolyl 4-hydroxylase subunit alpha 2)
- P4HA3 (prolyl 4-hydroxylase subunit alpha 3)
- P4HTM (prolyl 4-hydroxylase, transmembrane)
- PCCA (propionyl-CoA carboxylase subunit alpha)
- PDXDC1 (pyridoxal dependent decarboxylase domain containing 1)
- PDXK (pyridoxal kinase)
- PHYH (phytanoyl-CoA 2-hydroxylase)
- PHYKPL (5-phosphohydroxy-L-lysine phospho-lyase)
- PLOD1 (procollagen-lysine,2-oxoglutarate 5-dioxygenase 1)
- PLOD2 (procollagen-lysine,2-oxoglutarate 5-dioxygenase 2)
- PLOD3 (procollagen-lysine,2-oxoglutarate 5-dioxygenase 3)
- PNPO (pyridoxamine 5'-phosphate oxidase)
- PSAT1 (phosphoserine aminotransferase 1)
- PYGB (glycogen phosphorylase B)
- PYGM (glycogen phosphorylase, muscle associated)
- RBP3 (retinol binding protein 3)
- RBP4 (retinol binding protein 4)
- RLBP1 (retinaldehyde binding protein 1)
- SDS (serine dehydratase)
- SDSL (serine dehydratase like)
- SEC61A2 (SEC61 translocon subunit alpha 2)
- SGPL1 (sphingosine-1-phosphate lyase 1)
- SHMT1 (serine hydroxymethyltransferase 1)
- SHMT2 (serine hydroxymethyltransferase 2)
- SLC19A1 (solute carrier family 19 member 1)
- SPTLC1 (serine palmitoyltransferase long chain base subunit 1)
- SPTLC2 (serine palmitoyltransferase long chain base subunit 2)
- SPTLC3 (serine palmitoyltransferase long chain base subunit 3)
- SRR (serine racemase)
- TAT (tyrosine aminotransferase)
- TCN1 (transcobalamin 1)
- TCN2 (transcobalamin 2)
- THNSL2 (threonine synthase like 2)
- TKT (transketolase)
- TKTL1 (transketolase like 1)
- TKTL2 (transketolase like 2)
- TPK1 (thiamin pyrophosphokinase 1)
- TTPA (alpha tocopherol transfer protein)
- VDR

GO term: vitamin binding
Binding to a vitamin, one of a number of unrelated organic substances that occur in many foods in small amounts and that are necessary in trace amounts for the normal metabolic functioning of the body.
Identifier: GO:0019842
Parent terms: is a small molecule binding
Child terms with annotated genes: vitamin D binding (3); folic acid binding (6); vitamin E binding (2); biotin binding (2); retinal binding (7); retinol binding (5); thiamine binding (1); thiamine pyrophosphate binding (9); phosphopantetheine binding (1); L-ascorbic acid binding (17); cobalamin binding (7); vitamin B6 binding (53)
